GO term: cone photoreceptor outer segment
Species: Gallus gallus
Database: Gene Ontology annotations
Description: The outer segment of a vertebrate cone photoreceptor that contains membrane discs that are contiguous with the ciliary membrane and containing opsin photoreceptor proteins.
Identifier: GO:0120199
Parent terms: is a photoreceptor outer segment
Aspect: cellular component
Evidence codes: IBA biological aspect of ancestor; IEA electronic annotation

Genes annotated directly (3):
- GUCA1A (guanylate cyclase activator 1A): is active in, IBA | located in, IEA
- GUCA1B (guanylate cyclase activator 1B): is active in, IBA
- SLC24A4 (solute carrier family 24 member 4): located in, IEA
